Organism: Homo sapiens
Source: Harmonizome
Statements describing functions of genes distilled from biomedical publications

## amppkacreb
Genes: CREB1, RGS17

## tgfbetastimulation
Genes: SERPINE1, SMAD2, SMAD3

## preradiotherapy
Genes: CDKN2A, H2AX

## homogenously
Genes: FGFR3, MTHFR, PTPRC

## antibeta1
Genes: ITGAV, ITGB1, VTN

## hc11
Genes: IL6, TNF

## starlike
Genes: GP1BB, RAPGEF3, VWF

## ilt2hlag
Genes: HLA-G, LILRB1

## r130q
Genes: IL13, IL16, IL4

## disulfidebonded
Genes: EGFR, HAMP, IGFBP6, IL6R, PDGFA, PDGFB

## betarich
Genes: APP, PRNP

## naxos
Genes: DSP, JUP

## jprotein
Genes: DNAJB12, DNAJC15, DNAJC24

## relanfkappabregulated
Genes: PLK3, RELA, TP53

## smtnl1
Genes: PPP1R12A, SMTNL1

## hif2alphaindependent
Genes: EPAS1, SLC31A1

## betahsd2
Genes: HSD11B1, HSD11B2, NOS3

## mboat5
Genes: LPCAT3, MBOAT7

## magi2induced
Genes: MAGI2, PTEN

## noncarriage
Genes: IL1B, IL1R1, TNF

## nherf1nherf2
Genes: ELF2, NHERF1

## krabo
Genes: SRY, TRIM28

## superiority
Genes: ADIPOQ, CCL2, FOXP3, HCN2, IL7R

## barentsz
Genes: EIF4A3, UPF3B

## intravesical
Genes: CDKN1A, CYP19A1, FGF10, KIF11, TP53

## annexin1
Genes: ANXA1, ANXA2, ANXA3, LGALS1, TRPM7

## pseudomembranes
Genes: ACTA1, PRG4

## cpeb3
cytoplasmic polyadenylation element binding protein 3.  (NCBI Entrez Gene Database, 22849)
Genes: CAPN2, CNOT8, CPEB3, TOB1

## fkbp25
Genes: DTD1, FKBP3

## hsmg1
Genes: ATM, ATR, SMG1


Collection: GeneRIF Biological Term Annotations
